Gene group: Unclassified dna helicases (DNAHEL-U)
Species: Drosophila melanogaster
Database: FlyBase gene groups
Identifier: FBgg0001588
Parent terms: subgroup of Dna helicases (DNAHEL)

Members (14):
- Dna2 (DNA replication helicase/nuclease 2)
- Fancm (Fanconi anemia group M helicase)
- hay (haywire)
- Irbp (Inverted repeat-binding protein)
- mle (maleless)
- mtDNA-helicase (mitochondrial DNA helicase)
- mus301 (mutagen-sensitive 301)
- obe (obelus)
- Pif1 (Pif1 DNA helicase)
- PolQ (DNA polymerase theta)
- Rhau (RHAU helicase)
- rin (rasputin)
- Suv3 (Suv3 helicase)
- Upf1 (Upf1 RNA helicase)
